PMC9169228-Table2.XLSX-up-regulated DEGs-Ensembl ID
Homo sapiens, Enrichr library Rummagene signatures

Study: PMC9169228
Set type: gene sets mined from supplementary tables of open-access papers
Resource: https://rummagene.com/

Labelled up (199):
KIF20A UHRF1 MEX3A CKS2 IQGAP3 BUB1 RRM2 TRIP13 HMGA2 MND1 PBK CDC25A PTTG3P GJA3 SKA3 KIF2C DLL3 CDK1 ECT2 CXCL11 KIF15 CKAP2L EME1 TYMS MCM10
CCL3 H4C8 CDCA7 CENPE CENPK H4C6 AURKB RUMY2 CHRNA5 ZWINT RAD51 XRCC2 SHISA2 CBX2 NDC80 H4C4 NEK2 LGALS3BP CCL18 GTSE1 H2AC8 MCM2 FOXM1 CLSPN PTTG2
CENPH H4C5 BIRC5 HJURP H4C3 ANLN DIAPH3 UBE2T H4C14 OTX1 MET H4C16 RCOR2 H2AC4 E2F1 TUBB3 SHCBP1 FEN1 H4C9 FANCI MMP11 PYCR1 PCLAF KIF11 PRC1
CDC25C BRIP1 H4C11 CXCL10 ASF1B UBE2C RNFT2 CENPA MAD2L1 GINS2 PLK4 ESCO2 CCNA2 MDK RAD51AP1 H4C1 RDM1 CILP2 SAPCD2 OAS1 PAFAH1B3 CDKN2A ETV4 TEDC2 GPRIN1
H4C15 CDCA8 SGO1 RUMY1 OIP5 CDCA5 TNFRSF9 KIF14 CCL3L3 NEIL3 UBD ISG15 ERCC6L DLGAP5 TPX2 E2F8 TTK RUMY3 CTHRC1 IGF2BP3 SPC25 WDHD1 DTL SIX1 MELK
CCND1 H4C13 CENPI KIF18B KIF18A BOLA2 LMNB1 NCAPG TOP2A KIF4A SKA1 RNASEH2A SOX4 MYBL2 RUMY4 H4C12 MKI67 CDCA2 PKMYT1 KIFC1 APOC2 CCNB2 CEP55 ORC6 CDC45
GINS1 CDC20 NUF2 TREM2 CCNB1 SEZ6L2 TICRR CDKN3 PRR11 FAAP24 HMMR MMP9 DEPDC1B POLQ ARHGAP11A SOX11 RMI2 TROAP PCNA CXCL9 CENPF CD70 MFAP2 SPC24 BUB1B
ASPM CCL3L1 GINS4 CDT1 IL4I1 PIMREG NUSAP1 CENPU NCAPH H4C2 CENPM PTTG1 KIF4B CDC6 EXO1 BOLA2B HASPIN TK1 BLM H2BC13 DEPDC1 NUDT1 E2F7 MCM4
